central root cap, root
Oryza sativa, Plant Cell Marker DataBase

Plant Ontology: PO:0020130
Tissue: root

Markers, experimental evidence (1):
- LOC_Os01g73700: PMID 33352304
